glutamate receptor signaling pathway (GO:0007215)
Homo sapiens, miEAA, GO Annotations indirect mature

microRNAs (283):
hsa-let-7a-2-3p, hsa-let-7f-2-3p, hsa-let-7g-3p, hsa-let-7i-3p, hsa-miR-101-3p, hsa-miR-106a-5p, hsa-miR-106b-5p, hsa-miR-1179, hsa-miR-1185-1-3p, hsa-miR-1185-2-3p, hsa-miR-1185-5p, hsa-miR-1199-5p, hsa-miR-1226-3p, hsa-miR-1228-3p, hsa-miR-1238-3p, hsa-miR-124-3p, hsa-miR-1250-3p, hsa-miR-1255b-2-3p, hsa-miR-125a-3p, hsa-miR-125b-5p, hsa-miR-126-3p, hsa-miR-1265, hsa-miR-1276, hsa-miR-1277-5p, hsa-miR-1278,
hsa-miR-128-3p, hsa-miR-129-1-3p, hsa-miR-129-2-3p, hsa-miR-129-5p, hsa-miR-1295b-5p, hsa-miR-1303, hsa-miR-1304-3p, hsa-miR-1305, hsa-miR-130a-3p, hsa-miR-130b-3p, hsa-miR-130b-5p, hsa-miR-136-5p, hsa-miR-142-3p, hsa-miR-144-3p, hsa-miR-1470, hsa-miR-147a, hsa-miR-148a-5p, hsa-miR-153-5p, hsa-miR-17-5p, hsa-miR-190a-3p, hsa-miR-1912-3p, hsa-miR-192-3p, hsa-miR-196a-5p, hsa-miR-20a-5p, hsa-miR-20b-5p,
hsa-miR-21-5p, hsa-miR-210-3p, hsa-miR-2116-3p, hsa-miR-216a-5p, hsa-miR-216b-5p, hsa-miR-221-3p, hsa-miR-223-5p, hsa-miR-2355-5p, hsa-miR-25-3p, hsa-miR-26b-5p, hsa-miR-297, hsa-miR-301a-3p, hsa-miR-301b-3p, hsa-miR-302c-3p, hsa-miR-30c-5p, hsa-miR-3117-5p, hsa-miR-3122, hsa-miR-3123, hsa-miR-3130-3p, hsa-miR-3130-5p, hsa-miR-3140-3p, hsa-miR-3145-5p, hsa-miR-3153, hsa-miR-3154, hsa-miR-3160-5p,
hsa-miR-3177-5p, hsa-miR-3180-5p, hsa-miR-3183, hsa-miR-3184-3p, hsa-miR-32-5p, hsa-miR-3201, hsa-miR-329-3p, hsa-miR-335-5p, hsa-miR-338-3p, hsa-miR-339-5p, hsa-miR-3609, hsa-miR-3613-3p, hsa-miR-3614-3p, hsa-miR-362-3p, hsa-miR-363-3p, hsa-miR-3658, hsa-miR-365a-5p, hsa-miR-365b-5p, hsa-miR-3665, hsa-miR-3666, hsa-miR-367-3p, hsa-miR-3675-5p, hsa-miR-3679-5p, hsa-miR-3686, hsa-miR-3691-3p,
hsa-miR-3692-5p, hsa-miR-371b-5p, hsa-miR-373-5p, hsa-miR-374a-5p, hsa-miR-3913-5p, hsa-miR-3914, hsa-miR-3915, hsa-miR-3924, hsa-miR-3925-5p, hsa-miR-3928-3p, hsa-miR-3941, hsa-miR-411-5p, hsa-miR-423-5p, hsa-miR-4257, hsa-miR-4267, hsa-miR-4295, hsa-miR-4297, hsa-miR-4303, hsa-miR-4325, hsa-miR-4421, hsa-miR-4469, hsa-miR-4473, hsa-miR-448, hsa-miR-4482-5p, hsa-miR-450a-1-3p,
hsa-miR-450b-3p, hsa-miR-4511, hsa-miR-454-3p, hsa-miR-4639-5p, hsa-miR-4652-3p, hsa-miR-4659a-3p, hsa-miR-4659b-3p, hsa-miR-4666a-5p, hsa-miR-4667-3p, hsa-miR-4668-3p, hsa-miR-4668-5p, hsa-miR-4686, hsa-miR-4691-5p, hsa-miR-4696, hsa-miR-4710, hsa-miR-4723-3p, hsa-miR-4731-5p, hsa-miR-4743-3p, hsa-miR-4753-3p, hsa-miR-4762-3p, hsa-miR-4766-5p, hsa-miR-4768-5p, hsa-miR-4769-3p, hsa-miR-4775, hsa-miR-4778-3p,
hsa-miR-4791, hsa-miR-4796-3p, hsa-miR-483-3p, hsa-miR-484, hsa-miR-493-5p, hsa-miR-495-5p, hsa-miR-5002-5p, hsa-miR-500a-5p, hsa-miR-501-3p, hsa-miR-501-5p, hsa-miR-5010-3p, hsa-miR-5011-5p, hsa-miR-502-3p, hsa-miR-5089-5p, hsa-miR-511-3p, hsa-miR-512-3p, hsa-miR-514a-3p, hsa-miR-514b-3p, hsa-miR-515-5p, hsa-miR-5189-3p, hsa-miR-5193, hsa-miR-5196-3p, hsa-miR-519a-3p, hsa-miR-519b-3p, hsa-miR-519c-3p,
hsa-miR-519d-3p, hsa-miR-519d-5p, hsa-miR-519e-5p, hsa-miR-520a-5p, hsa-miR-520f-3p, hsa-miR-525-5p, hsa-miR-526b-3p, hsa-miR-532-3p, hsa-miR-548aa, hsa-miR-548ae-3p, hsa-miR-548ah-3p, hsa-miR-548ah-5p, hsa-miR-548aj-3p, hsa-miR-548am-3p, hsa-miR-548ap-3p, hsa-miR-548aq-3p, hsa-miR-548b-3p, hsa-miR-548c-3p, hsa-miR-548j-3p, hsa-miR-548t-3p, hsa-miR-548x-3p, hsa-miR-552-5p, hsa-miR-5579-3p, hsa-miR-5580-3p, hsa-miR-5581-3p,
hsa-miR-5581-5p, hsa-miR-5582-3p, hsa-miR-5589-3p, hsa-miR-5589-5p, hsa-miR-567, hsa-miR-5695, hsa-miR-5699-3p, hsa-miR-5699-5p, hsa-miR-570-3p, hsa-miR-574-5p, hsa-miR-582-5p, hsa-miR-583, hsa-miR-586, hsa-miR-590-3p, hsa-miR-603, hsa-miR-6071, hsa-miR-616-5p, hsa-miR-617, hsa-miR-634, hsa-miR-6502-3p, hsa-miR-6505-5p, hsa-miR-6513-5p, hsa-miR-6515-3p, hsa-miR-653-5p, hsa-miR-657,
hsa-miR-670-3p, hsa-miR-670-5p, hsa-miR-6728-3p, hsa-miR-6728-5p, hsa-miR-6733-5p, hsa-miR-6739-5p, hsa-miR-6748-3p, hsa-miR-6749-3p, hsa-miR-6751-3p, hsa-miR-6751-5p, hsa-miR-6752-5p, hsa-miR-6757-3p, hsa-miR-6769b-3p, hsa-miR-6770-5p, hsa-miR-6773-3p, hsa-miR-6776-3p, hsa-miR-6780a-3p, hsa-miR-6792-3p, hsa-miR-6795-3p, hsa-miR-6800-3p, hsa-miR-6803-5p, hsa-miR-6806-5p, hsa-miR-6807-5p, hsa-miR-6817-3p, hsa-miR-6818-5p,
hsa-miR-6832-3p, hsa-miR-6832-5p, hsa-miR-6833-3p, hsa-miR-6835-5p, hsa-miR-6840-3p, hsa-miR-6842-5p, hsa-miR-6849-3p, hsa-miR-6858-3p, hsa-miR-6867-5p, hsa-miR-6871-5p, hsa-miR-6873-3p, hsa-miR-6875-3p, hsa-miR-6881-3p, hsa-miR-6885-3p, hsa-miR-6887-3p, hsa-miR-6890-5p, hsa-miR-7-1-3p, hsa-miR-7-2-3p, hsa-miR-7110-3p, hsa-miR-7110-5p, hsa-miR-7111-3p, hsa-miR-7515, hsa-miR-767-5p, hsa-miR-769-3p, hsa-miR-7850-5p,
hsa-miR-8064, hsa-miR-8485, hsa-miR-873-5p, hsa-miR-887-5p, hsa-miR-92a-3p, hsa-miR-92b-3p, hsa-miR-93-3p, hsa-miR-93-5p
